Organism: Rattus norvegicus
Source: miEAA, miRWalk GO mature

microRNAs (5):
rno-let-7d-5p, rno-miR-429, rno-miR-200a-3p, rno-miR-200c-3p, rno-miR-200b-3p

microRNA set: GO0048596 embryonic camera type eye morphogenesis
